Organism: Homo sapiens
Source: Enrichr library HuBMAP ASCTplusB augmented 2022
Set type: marker genes of a cell type
Resource: https://hubmapconsortium.github.io/ccf-asct-reporter/

Genes (101):
- SLC25A39P1 (solute carrier family 25 member 39 pseudogene 1)
- PABPC1P1 (poly(A) binding protein cytoplasmic 1 pseudogene 1)
- TNFSF11 (TNF superfamily member 11)
- ZEB2 (zinc finger E-box binding homeobox 2)
- HECTD2 (HECT domain E3 ubiquitin protein ligase 2)
- SCHIP1 (schwannomin interacting protein 1)
- NAMPT (nicotinamide phosphoribosyltransferase)
- TRIB1 (tribbles pseudokinase 1)
- SEMA7A (semaphorin 7A (JohnMiltonHagen blood group))
- RP11-366M4.11
- BACH1 (BTB domain and CNC homolog 1)
- PTGS2 (prostaglandin-endoperoxide synthase 2)
- RP4-673D20.3
- RP11-295B17.6
- NR4A3 (nuclear receptor subfamily 4 group A member 3)
- CSRNP1 (cysteine and serine rich nuclear protein 1)
- SHC4 (SHC adaptor protein 4)
- LINC00431 (long independently transcribed non-coding RNA 431)
- SF3A3P1 (splicing factor 3a, subunit 3 pseudogene 1)
- U51561.1
- RP1-168P16.3
- BRAFP1 (BRAF pseudogene 1)
- DYRK3 (dual specificity tyrosine phosphorylation regulated kinase 3)
- AC096921.2
- KLF10 (KLF transcription factor 10)
- RP11-201O14.1
- SDC4 (syndecan 4)
- PMS2P5 (PMS1 homolog 2, mismatch repair system component pseudogene 5)
- CHST7 (carbohydrate sulfotransferase 7)
- MYC (MYC proto-oncogene, bHLH transcription factor)
- ZC3H12C (zinc finger CCCH-type containing 12C)
- IL6ST (interleukin 6 cytokine family signal transducer)
- RP11-486B10.4
- AC079807.3
- RPL31P58 (ribosomal protein L31 pseudogene 58)
- SNX25P1 (sorting nexin 25 pseudogene 1)
- MTCO3P11 (MT-CO3 pseudogene 11)
- MCTS2 (MCTS family member 2)
- RP11-214O14.1
- RP11-506H20.2
- SVIL2P (supervillin family member 2, pseudogene)
- AL365181.1
- RP11-571F15.2
- RP11-20L24.1
- ACTG1P3 (actin gamma 1 pseudogene 3)
- RPS2P41 (ribosomal protein S2 pseudogene 41)
- CD83 (CD83 molecule)
- KRT8P39 (keratin 8 pseudogene 39)
- KRR1P1 (KRR1 pseudogene 1)
- GPR183 (G protein-coupled receptor 183)
- RP11-397P13.6
- RPL4P6 (ribosomal protein L4 pseudogene 6)
- RGCC (regulator of cell cycle)
- CHSY1 (chondroitin sulfate synthase 1)
- RP3-468K18.6
- ELL2 (elongation factor for RNA polymerase II 2)
- RP11-454P7.3
- EGR3 (early growth response 3)
- CXCL8 (C-X-C motif chemokine ligand 8)
- RPL23AP50 (ribosomal protein L23a pseudogene 50)
- STX11 (syntaxin 11)
- RP11-631M6.3
- WDR36 (WD repeat domain 36)
- TTC41P (tetratricopeptide repeat domain 41, pseudogene)
- RP1-37M3.8
- AC004980.10
- REL (REL proto-oncogene, NF-kB subunit)
- HDC (histidine decarboxylase)
- RP11-63K6.1
- RPS2P44 (ribosomal protein S2 pseudogene 44)
- BATF3 (basic leucine zipper ATF-like transcription factor 3)
- MARK2P8 (MARK2 pseudogene 8)
- BCL2A1 (BCL2 related protein A1)
- EGR2 (early growth response 2)
- DFFBP1 (DNA fragmentation factor subunit beta pseudogene 1)
- AC010240.2
- CRY1 (cryptochrome circadian regulator 1)
- CHMP4BP1 (charged multivesicular body protein 4B pseudogene 1)
- RPL3P6 (ribosomal protein L3 pseudogene 6)
- AKR7A2P1 (AKR7A2 pseudogene 1)
- DUSP2 (dual specificity phosphatase 2)
- KCTD4 (potassium channel tetramerization domain containing 4)
- ASB3 (ankyrin repeat and SOCS box containing 3)
- IL18RAP (interleukin 18 receptor accessory protein)
- ATP9B (ATPase phospholipid transporting 9B)
- LDHAP2 (lactate dehydrogenase A pseudogene 2)
- RP11-254B13.4
- SLFNL1 (schlafen like 1)
- TGIF1 (TGFB induced factor homeobox 1)
- RP11-345I18.4
- NR4A2 (nuclear receptor subfamily 4 group A member 2)
- MAP3K8 (mitogen-activated protein kinase kinase kinase 8)
- RP4-800G7.3
- CTD-2522E6.4
- ATP5PDP4 (ATP synthase peripheral stalk subunit d pseudogene 4)
- MTATP6P11 (MT-ATP6 pseudogene 11)
- EPOP (elongin BC and polycomb repressive complex 2 associated protein)
- TGFBR2 (transforming growth factor beta receptor 2)
- SLC16A6P1 (SLC16A6 pseudogene 1)
- RPL5P23 (ribosomal protein L5 pseudogene 23)
- ARC (activity regulated cytoskeleton associated protein)

Gene set: Mast cell - Small Intestine
